Organism: Drosophila melanogaster
Source: FlyEnrichr library GO Cellular Component 2018
Set type: genes annotated to a Gene Ontology cellular component

Genes (23):
blp CG11779 CG1409 CG1724 CG31229 CG32727 CG6878 CG7382 CG7394 Roe1 Tim13 Tim17a1 Tim17a2 Tim17b Tim17b1 Tim17b2 Tim23 Tim8 Tim9a Tim9b ttm2 ttm3 ttm50

Set: mitochondrial inner membrane presequence translocase complex (GO:0005744)
